Gene set: Lake Et al.Science.Ex3:Brain
Species: Homo sapiens
Database: Enrichr library CellMarker Augmented 2021
Set type: marker genes of a cell type
Resource: http://biocc.hrbmu.edu.cn/CellMarker/

Genes (102):
ADCY2, ADCYAP1R1, ADGRB3, ADGRL3, AMER2, AMPH, ANKS1B, ARHGEF9, ARK2C, ASTN1, ASXL3, ATP1A2, ATP1B2, ATP8A2, CA10, CADM2, CADPS, CDH20, CELF4, CLVS2, CNTN2, CNTN4, CRB1, CTNNA2, CTNND2,
DAB1, DOK6, DPP6, FAT3, FGF12, FRRS1L, GABRA1, GABRB2, GPM6A, GPM6B, GRIA1, GRIA2, GRIA4, GRID2, GRIK3, GRM3, HMGCLL1, JAKMIP2, JAM2, KCNA2, KIF5C, LIX1, LRRC3B, LRRC4C, LSAMP,
MAGI2, MPPED2, NCAM1, NEGR1, NLGN4X, NOVA1, NPAS3, NRXN1, NTNG1, NTRK3, OLFM3, OPCML, PAK3, PCDH9, PCSK2, PPFIA2, PPP2R2B, PTCHD1, PTPN5, RAB3C, RBFOX1, RGMA, RNF150, RORB, RYR2,
SCN1A, SCN2B, SCN3B, SLC24A2, SLC35F1, SLITRK2, SLITRK5, SNAP91, SORCS1, SORCS3, SPHKAP, SRRM4, SSBP2, ST8SIA1, STMN4, SYNPR, TMEM132C, TRPC3, TRPM3, UNC5D, VAV3, VIPR2, VSTM2A, VWC2, XKR4,
ZNF385D, ZNF536
